Kinase: ABL1 (ABL proto-oncogene 1, non-receptor tyrosine kinase)
Species: Homo sapiens
Database: KEA3, Cheng.KSIN library
Content: kinase-substrate interactions compiled by Cheng and colleagues

Substrates (53):
NFAT5 CTNNB1 WAS ZAP70 MDM4 RACK1 PDK1 RAD52 CD19 PLSCR1 MYLK RB1 CRK TP63 NCOA3 MET TOP1 ERCC6 ABL2 LGALS3 ROBO1 EGFR ANXA1 PRKD1 BTK
CRKL DDX5 RAPGEF1 PIK3AP1 CAV1 NCK1 CASP9 CTTN ATR LASP1 ABI1 NFKBIA JUN RAD9A ESR1 EMD TP73 RAD51 PRKN PDGFRB PSMA7 CEBPB YAP1 GPX1 CAT
BCR CDKN1B MDM2
